# positive regulation of male gonad development

Organism: Homo sapiens
Source: Gene Ontology annotations
Aspect: biological process
Evidence codes: IDA direct assay; IEA electronic annotation; ISS sequence or structural similarity

Any process that activates or increases the frequency, rate or extent of male gonad development.

Genes annotated directly (7):
- ZFPM2 (zinc finger protein, FOG family member 2): involved in, IEA
- WT1 (WT1 transcription factor): involved in, ISS
- NR5A1 (nuclear receptor subfamily 5 group A member 1): involved in, IDA PMID:21412441; IEA
- DHX37 (DEAH-box helicase 37): involved in, IDA PMID:31337883
- SRY (sex determining region Y): involved in, IDA PMID:21412441
- SOX9 (SRY-box transcription factor 9): involved in, IDA PMID:21412441
- CITED2 (Cbp/p300 interacting transactivator with ED-rich tail 2): involved in, ISS; IEA

Identifier: GO:2000020
Synonyms: positive regulation of testicular development; positive regulation of testis development
Parent terms: is a positive regulation of gonad development; is a regulation of male gonad development
Regulates: positively regulates male gonad development
